Organism: Homo sapiens
Source: Enrichr library Virus-Host PPI P-HIPSTer 2020
Set type: human proteins that interact, or are predicted to interact, with a virus or viral protein
Resource: http://phipster.org/

Genes (71):
- APP (amyloid beta precursor protein)
- ARHGEF4 (Rho guanine nucleotide exchange factor 4)
- ATM (ATM serine/threonine kinase)
- B2M (beta-2-microglobulin)
- BAG3 (BAG cochaperone 3)
- BRCA1 (BRCA1 DNA repair associated)
- CD8A (CD8 subunit alpha)
- CDK2 (cyclin dependent kinase 2)
- CHRNA10 (cholinergic receptor nicotinic alpha 10 subunit)
- CSNK2A1 (casein kinase 2 alpha 1)
- CTLA4 (cytotoxic T-lymphocyte associated protein 4)
- CTNNB1 (catenin beta 1)
- CUL1 (cullin 1)
- DDX3X (DEAD-box helicase 3 X-linked)
- DHX40 (DEAH-box helicase 40)
- DHX9 (DExH-box helicase 9)
- DIAPH1 (diaphanous related formin 1)
- EGFR (epidermal growth factor receptor)
- ELAVL1 (ELAV like RNA binding protein 1)
- EP300 (EP300 lysine acetyltransferase)
- ESR1 (estrogen receptor 1)
- EZR (ezrin)
- FASLG (Fas ligand)
- FN1 (fibronectin 1)
- GRB2 (growth factor receptor bound protein 2)
- GSK3B (glycogen synthase kinase 3 beta)
- H2BC21 (H2B clustered histone 21)
- H4C1 (H4 clustered histone 1)
- HSP90AB1 (heat shock protein 90 alpha family class B member 1)
- HSPA4 (heat shock protein family A (Hsp70) member 4)
- IGSF9 (immunoglobulin superfamily member 9)
- ITGA4 (integrin subunit alpha 4)
- KIR3DS1 (killer cell immunoglobulin like receptor, three Ig domains and short cytoplasmic tail 1)
- LILRB1 (leukocyte immunoglobulin like receptor B1)
- LILRB2 (leukocyte immunoglobulin like receptor B2)
- NPM1 (nucleophosmin 1)
- PAICS (phosphoribosylaminoimidazole carboxylase and phosphoribosylaminoimidazolesuccinocarboxamide synthase)
- PFAS (phosphoribosylformylglycinamidine synthase)
- PHKG2 (phosphorylase kinase catalytic subunit gamma 2)
- PSMD1 (proteasome 26S subunit, non-ATPase 1)
- PSMD4 (proteasome 26S subunit ubiquitin receptor, non-ATPase 4)
- PXN (paxillin)
- RAD23B (RAD23 nucleotide excision repair protein B)
- RB1 (RB transcriptional corepressor 1)
- RBL1 (RB transcriptional corepressor like 1)
- RBL2 (RB transcriptional corepressor like 2)
- SFN (stratifin)
- SPTBN1 (spectrin beta, non-erythrocytic 1)
- SRC (SRC proto-oncogene, non-receptor tyrosine kinase)
- SRPK2 (SRSF protein kinase 2)
- STAT1 (signal transducer and activator of transcription 1)
- STAT3 (signal transducer and activator of transcription 3)
- SUMO2 (small ubiquitin like modifier 2)
- TARS1 (threonyl-tRNA synthetase 1)
- TERF1 (telomeric repeat binding factor 1)
- TERF2 (telomeric repeat binding factor 2)
- TP53 (tumor protein p53)
- TRGV3 (T cell receptor gamma variable 3)
- TRIB3 (tribbles pseudokinase 3)
- TUBB (tubulin beta class I)
- UBC (ubiquitin C)
- UBD (ubiquitin like modifier D)
- VARS1 (valyl-tRNA synthetase 1)
- VCAM1 (vascular cell adhesion molecule 1)
- VCP (valosin containing protein)
- YWHAB (tyrosine 3-monooxygenase/tryptophan 5-monooxygenase activation protein beta)
- YWHAE (tyrosine 3-monooxygenase/tryptophan 5-monooxygenase activation protein epsilon)
- YWHAG (tyrosine 3-monooxygenase/tryptophan 5-monooxygenase activation protein gamma)
- YWHAH (tyrosine 3-monooxygenase/tryptophan 5-monooxygenase activation protein eta)
- YWHAQ (tyrosine 3-monooxygenase/tryptophan 5-monooxygenase activation protein theta)
- YWHAZ (tyrosine 3-monooxygenase/tryptophan 5-monooxygenase activation protein zeta)

Set: Hepatitis C virus subtype 4a full_polyprotein 1..3008 (gene: HCV G4)
